Organism: Bos taurus
Source: Gene Ontology annotations
Aspect: biological process
Evidence codes: IBA biological aspect of ancestor; IDA direct assay; IEA electronic annotation; ISS sequence or structural similarity

Genes annotated directly (8):
- PTPRM (protein tyrosine phosphatase receptor type M): involved in, ISS; IEA
- TMEM108 (transmembrane protein 108): involved in, ISS; IEA
- BLOC1S6 (biogenesis of lysosomal organelles complex 1 subunit 6): involved in, ISS; IEA
- RAB13 (RAB13, member RAS oncogene family): involved in, IEA; ISS
- ATXN10 (ataxin 10): involved in, IEA; IBA
- AGER (advanced glycosylation end-product specific receptor): involved in, IEA; IBA
- ADCYAP1 (adenylate cyclase activating polypeptide 1): involved in, IDA PMID:23800469; IBA
- NEDD4 (NEDD4 E3 ubiquitin protein ligase): involved in, IBA; IEA

Genes annotated directly: involved in, IEA (34):
ATCAY CYFIP1 CDK16 ERCC6 LAMB1 EDN1 MAP1B POU4F1 EPHA8 HDGFL3 PDZD8 NPY PSD ULK1 LAMA1 CAMSAP2 CAMSAP1 APOE TBC1D23 EDN2 EDNRA PRICKLE1 GSK3B CYFIP2 CAMSAP3
RASGRF1 UHMK1 LRP12 TOR1A FLRT3 IL6 L1CAM NTRK1 MAP2

Genes annotated directly: involved in, IBA (23):
A0A3Q1LQQ1, ADGRF1, ALCAM, ARTN, CDNF, F1N1C2, GPM6A, GPRIN1, GPRIN2, GPRIN3, LYN, MANF, MAP4, NRTN, PPP1R9B, PTPRG, PTPRU, PTPRZ1, RAPGEF6, RB1, STMN1, STMN3, STMND1

Genes annotated directly: involved in, ISS (10):
CDK5R1 MYOC RAB11A BLOC1S1 VRK1 EHD1 BLOC1S3 MICALL1 CDK5 PQBP1

Genes annotated directly: involved in, ISS; IBA (5):
- ZFYVE27 (zinc finger FYVE-type containing 27)
- VAPA (VAMP associated protein A)
- NCDN (neurochondrin)
- DTNBP1 (dystrobrevin binding protein 1)
- RAPGEF2 (Rap guanine nucleotide exchange factor 2)

Further genes annotated to more specific terms (231):
NRP1, ARK2C, KLK8, ZDHHC17, PTK7, FOXB1, LHX9, SLITRK2, DSCAM, ADAM17, GHRL, NEO1, NEUROD4, LOC112445824, SCARF1, SLITRK5, DLG4, MPDZ, SLC12A5, CRTAC1, STXBP1, NFIB, CTNNB1, MEGF8, SHTN1,
TPRN, NTF4, NYAP1, LAMB4, KIFBP, TENM1, DRAXIN, LAMC1, USH1C, SOD1, PTPRJ, CDH23, BDNF, PPP1R8, ROBO3, ZPR1, RAB3A, TMEM106B, CNTN1, ALS2, BSG, ARHGAP35, CSF1R, EPHA7, OLIG1,
ARHGEF25, IGSF9, BHLHE23, SEMA3G, EPHB2, SEMA4A, EPHB3, SCN11A, EPHA10, NCAM1, CDC42, EFNA3, CNTN4, S100B, SEMA3A, PLXNA3, NEUROG2, FAT4, PLP1, ABITRAM, DNM2, NTN5, SLITRK6, C5H12orf57, VASH2,
LAMB3, EFNA5, MEF2A, IFT88, MAPK8IP2, NELL2, B4GALT6, TNN, GRM7, PAFAH1B1, PLXNA4, SRGAP2, ATP9A, MYOT, CNTN5, PLPPR4, NEUROG1, GFRA3, NEUROD1, PACSIN1, RAB8A, SLITRK1, NTN3, SEMA6C, CELSR1,
TUBA1A, NPTN, MGARP, TUNAR, CNTN6, DAG1, TENM3, TUBB3, MAP1A, POU4F2, EPHA3, PTPRO, A0AAF6ZA83, TSC22D4, ACTL6B, FNDC1, SSNA1, SLITRK4, ANKRD27, NRP2, VPS54, SDC2, GAP43, NGF, TAOK2,
LRRK2, SPTBN4, CDK5R2, DOCK10, SPAST, TRIO, SEMA3B, TRAPPC4, ACTBL2, UNC5D, NTN1, EFNA1, SEMA3E, MAP6, SMO, NEFH, CHN1, RAC1, SEMA5B, RTN4RL1, MEGF9, MAP1S, PALLD, EFNB2, ATL1,
APOD, SLIT1, EFNB3, LAMC3, TSKU, WASL, LLPH, EPHB6, BHLHA15, ACTG1, PLS1, DBNL, EPHB1, IMPACT, SEMA4D, NPTX1, SEMA6A, PLXNB1, CAMK2A, PTN, NTNG1, CCK, SEMA6B, RIC1, NEUROD2,
GJA1, CELSR3, WHRN, EPHA4, KIF20B, SEMA3C, USP33, DAB2IP, CTNND2, WNT5A, LOC112445816, SEMA5A, PLXNA1, NEUROG3, OLIG2, OMG, VANGL2, NEFL, A0A3Q1MWG2, LOC112442392, GRXCR1, LLGL1, CNTNAP1, ACTL8, ROBO2,
EDIL3, NEUROD6, NTF3, LRP2, STK11, ZNF365, DCC, SEMA4B, BMP7, LAMB2, FLRT1, SMN2, RTN4, NRN1, SEMA6D, SVBP, SLC39A12, MYO3B, ATOH7, ROBO1, NYAP2, SHANK1, ACTB, SLC25A46, TRIM46,
SLITRK3, AFG3L2, COBL, SLIT2, CDKL3, NEXN

GO term: neuron projection development
The process whose specific outcome is the progression of a neuron projection over time, from its formation to the mature structure. A neuron projection is any process extending from a neural cell, such as axons or dendrites (collectively called neurites).
Identifier: GO:0031175
Parent terms: is a plasma membrane bounded cell projection organization; part of neuron development
Child terms with annotated genes: dendrite development (35); neuron projection regeneration (5); neuron projection morphogenesis (212); inner ear receptor cell stereocilium organization (9); dendritic spine morphogenesis (8); axon development (178); neuron projection guidance (99); neuron projection fasciculation (7)
